# ZNF395 (zinc finger protein 395)

Organism: Homo sapiens
Source: ChEA3 tissue library, lung
Content: genes co-expressed with the factor in samples of this tissue

Co-expressed genes (300):
CCNG2, AF186192.5, PAGE5, LY6K, MAEL, CDH3, RP11-754I20.1, RP11-21I4.3, GTF2IP6, RP11-167P23.4, NXF2, FMR1NB, PCDHB15, DLG3, HOMER2P1, COX7B2, ZNF733P, IGHVIII-38-1, CTBP2P1, DCAF7, MAGEA8, CU104787.1, PCDHA2, IFITM10, RP11-88I21.1,
PCDHA3, CRABP2, BAGE5, HTR2C, RP11-263F14.3, FOXR2, CNN2P2, RNF17, RP11-715L17.1, RP11-589M2.1, EFNB3, IGHVIII-44, DHRS2, GID8, LLNLF-191C12.1, AC018696.1, GSE1, MOCS1P1, GAGE13, SLC25A15P4, RP11-344E13.1, EIF4A1P12, RPL7P3, PCGF3, ARL14EPL,
OR56A3, OR56A1, DHX40, VN1R85P, CSH2, WDR45B, ALDOC, HNRNPDLP4, OR8A1, AACSP1, RAC1P9, DSCR8, IGHVII-43-1D, RPL12, FBXO36P1, PANX3, OR8Q1P, EVPL, AL662852.1, AL929561.1, BX248413.1, CR388407.1, CR547123.1, CR933783.1, AC009237.11,
IGHVII-46-1, RPS3A, MTCO2P32, PRRC2B, ZSCAN18, OR6L1P, GTF2IP8, RARG, EIF3E, IRF2BP2, IGHV7-40, GBA3, SMARCD2, RP11-78F17.3, RP11-529J17.3, CAB39, RP11-20I20.1, TUFMP1, GCGR, VN2R19P, RPL7A, PITPNM3, SHBG, ZCCHC14, PGK1,
AC109829.1, RP11-19P22.10, SYCE1, RP11-1E11.1, RPS3, CSNK1D, PROM2, NFRKB, MKNK2, AC009237.2, GOLGA6L16P, CNTNAP4, N4BP3, PYGO2, RPL30, CTNND1, EEF1G, RPS28, RTP2, MBOAT2, LTBP3, RP11-271K11.1, IGHVIII-47-1, DUSP5P1, RNF212,
NXF2B, GOLGA6L11P, MTA1, TNFRSF18, HPCAL1, NKD2, EPB41L4B, PCDHB6, PATZ1, UBALD2, PDP1, SNX18P24, ADGRL1, SMC1B, MLLT6, ZBTB44, PCDHA1, EIF3L, RCC2, ZNF734P, ZMYM3, TRIB2, NUDT21, FOXRED2, VAV2,
CSF2, MSL1, JAG2, AC006115.6, ABCA2, KLHL36, SPOUT1, PWWP3B, SREBF2, ESRP1, SERTAD4, SH3BP2, AC126544.4, MEIOB, CTD-3018O17.5, KHNYN, TBC1D3C, HTT, CKB, CYP2C60P, LRRC47, CST9LP2, RAD21, MTSS2, SPMIP9,
SPRY1, RP11-72M10.4, GRK2, PHF2, MBTPS1, UBQLN4, SREBF1, SEMA4C, TAL2, SMARCC1, SYNGR3, ADAM15, TCAM1P, BSPRY, AC013410.2, PDE9A, GTF3C4, UBE2O, PKP4, RP11-295K3.1, CSAG2, TNFRSF4, MAGEA2, FASN, SLC16A3,
AC027612.4, VLDLR, MAGEA12, VPS4A, RP11-341D18.5, OR2B4P, RAB14, PEG10, PFKFB4, APLP2, SRP68P2, AC090945.1, HOOK1, RP3-344J20.3, KDM3A, CIB3, RPL37A, IL4I1, OR2AF1P, TMEM129, ADGRA3, NPBWR1, CETN3, CSAG1, CCAR2,
AC005077.14, XAGE3, SLC5A4, PCDHB13, CPE, SLC25A27, WASF2, SAP25, CHMP4C, RAI1, AC012501.3, MAGEA3, NSMF, HNRNPUL2, ANP32B, CXXC5, TUT1, CHD4, NELFB, ANKRD37, USP24P1, TTC9, SERBP1, RASGEF1C, MB,
RP11-356M20.2, NSD2, TRBJ1-3, MARK2, GOLM1, GGT4P, MAP3K9, DHX15, UBE3A, RHPN1, CCNB3, LOC102724560, OR7E136P, CAPN12, PER3, PGAM1P7, HILPDA, APH1A, HNRNPD, SH3GLB2, ENO1, CYB561, CTBP1, APOOP2, MMACHC,
CDC50B, RP11-167P23.2, LRRC75A, FTCD, RBM15B, MAP7D2, SPTBN2, HMGN1P38, CTD-3030D20.1, MAGEF1, FES, NTN1, RP11-1281K21.3, OR51B4, PPP1R26, BRD7, IL2RA, WNT9A, PABPN1, PLEKHA7, RP11-12A20.13, MST1R, RP13-685P2.7, MUM1, AC093162.5
